# L-threonine catabolic process

Organism: Xenopus tropicalis
Source: Gene Ontology annotations
Aspect: biological process
Evidence codes: IBA biological aspect of ancestor; IEA electronic annotation

The chemical reactions and pathways resulting in the breakdown of L-threonine.

Genes annotated directly (1):
- gcat (glycine C-acetyltransferase): acts upstream of or within, IEA

Genes annotated directly: involved in, IBA (4):
sds, sdsl, tdh, XB5822195

Identifier: GO:0006567
Synonyms: threonine breakdown; threonine catabolism; threonine degradation
Parent terms: is a L-threonine metabolic process; is a amino acid catabolic process; is a proteinogenic amino acid catabolic process
